Organism: Homo sapiens
Source: miEAA, NPInter precursor

microRNAs (1):
- hsa-mir-206

microRNA set: NONHSAG030923
